Factor: CAT (catalase) (part 2 of 3)
Species: Homo sapiens
Database: GTRD 20.06
Method: at least one ChIP-seq meta-cluster of the factor in the promoter, -1000 to +100 bp from the transcription start site

Bound genes, continued:
ENSG00000242686, ENSG00000242908, ENSG00000242953, ENSG00000242960, ENSG00000242992, ENSG00000243024, ENSG00000243085, ENSG00000243289, ENSG00000243347, ENSG00000243766, ENSG00000243915, ENSG00000243993, ENSG00000244036, ENSG00000244153, ENSG00000244239, ENSG00000244490, ENSG00000244513, ENSG00000244560, ENSG00000244627, ENSG00000244879, ENSG00000245526, ENSG00000245552, ENSG00000245662, ENSG00000245768, ENSG00000245904,
ENSG00000246095, ENSG00000246100, ENSG00000246627, ENSG00000247381, ENSG00000247699, ENSG00000247735, ENSG00000248015, ENSG00000248092, ENSG00000248118, ENSG00000248127, ENSG00000248173, ENSG00000248334, ENSG00000248337, ENSG00000248394, ENSG00000248587, ENSG00000248590, ENSG00000248925, ENSG00000248999, ENSG00000249085, ENSG00000249116, ENSG00000249129, ENSG00000249141, ENSG00000249360, ENSG00000249494, ENSG00000249599,
ENSG00000249673, ENSG00000249738, ENSG00000249740, ENSG00000249898, ENSG00000249996, ENSG00000250030, ENSG00000250039, ENSG00000250159, ENSG00000250202, ENSG00000250238, ENSG00000250316, ENSG00000250339, ENSG00000250343, ENSG00000250385, ENSG00000250417, ENSG00000250448, ENSG00000250536, ENSG00000250538, ENSG00000250600, ENSG00000250644, ENSG00000250654, ENSG00000250692, ENSG00000250762, ENSG00000250770, ENSG00000250900,
ENSG00000250939, ENSG00000250979, ENSG00000251108, ENSG00000251112, ENSG00000251204, ENSG00000251273, ENSG00000251405, ENSG00000251450, ENSG00000251461, ENSG00000251467, ENSG00000251593, ENSG00000251604, ENSG00000251668, ENSG00000251670, ENSG00000252139, ENSG00000253213, ENSG00000253224, ENSG00000253288, ENSG00000253320, ENSG00000253379, ENSG00000253395, ENSG00000253483, ENSG00000253549, ENSG00000253552, ENSG00000253553,
ENSG00000253563, ENSG00000253582, ENSG00000253606, ENSG00000253618, ENSG00000253688, ENSG00000253697, ENSG00000253720, ENSG00000253798, ENSG00000253799, ENSG00000253884, ENSG00000253917, ENSG00000253919, ENSG00000253954, ENSG00000254010, ENSG00000254013, ENSG00000254027, ENSG00000254064, ENSG00000254067, ENSG00000254190, ENSG00000254271, ENSG00000254286, ENSG00000254332, ENSG00000254333, ENSG00000254348, ENSG00000254367,
ENSG00000254454, ENSG00000254479, ENSG00000254481, ENSG00000254518, ENSG00000254610, ENSG00000254635, ENSG00000254727, ENSG00000254733, ENSG00000254779, ENSG00000254893, ENSG00000254966, ENSG00000254973, ENSG00000255085, ENSG00000255138, ENSG00000255139, ENSG00000255166, ENSG00000255182, ENSG00000255193, ENSG00000255198, ENSG00000255507, ENSG00000255513, ENSG00000255517, ENSG00000255533, ENSG00000255581, ENSG00000255585,
ENSG00000255595, ENSG00000255730, ENSG00000255734, ENSG00000255835, ENSG00000255838, ENSG00000255864, ENSG00000255872, ENSG00000255875, ENSG00000255909, ENSG00000255916, ENSG00000255921, ENSG00000255949, ENSG00000255992, ENSG00000256030, ENSG00000256209, ENSG00000256248, ENSG00000256500, ENSG00000256591, ENSG00000256615, ENSG00000256633, ENSG00000256704, ENSG00000256717, ENSG00000256742, ENSG00000256825, ENSG00000256902,
ENSG00000256913, ENSG00000256951, ENSG00000257052, ENSG00000257126, ENSG00000257135, ENSG00000257252, ENSG00000257319, ENSG00000257433, ENSG00000257582, ENSG00000257599, ENSG00000257622, ENSG00000257657, ENSG00000257823, ENSG00000257883, ENSG00000258048, ENSG00000258072, ENSG00000258197, ENSG00000258256, ENSG00000258273, ENSG00000258384, ENSG00000258411, ENSG00000258457, ENSG00000258463, ENSG00000258469, ENSG00000258569,
ENSG00000258611, ENSG00000258655, ENSG00000258658, ENSG00000258741, ENSG00000258748, ENSG00000258924, ENSG00000258990, ENSG00000259059, ENSG00000259066, ENSG00000259098, ENSG00000259115, ENSG00000259205, ENSG00000259275, ENSG00000259319, ENSG00000259346, ENSG00000259347, ENSG00000259353, ENSG00000259374, ENSG00000259461, ENSG00000259493, ENSG00000259531, ENSG00000259577, ENSG00000259585, ENSG00000259592, ENSG00000259603,
ENSG00000259685, ENSG00000259717, ENSG00000259725, ENSG00000259738, ENSG00000259753, ENSG00000259755, ENSG00000259788, ENSG00000259826, ENSG00000259843, ENSG00000259917, ENSG00000259923, ENSG00000259934, ENSG00000259970, ENSG00000259990, ENSG00000260036, ENSG00000260081, ENSG00000260101, ENSG00000260148, ENSG00000260165, ENSG00000260174, ENSG00000260213, ENSG00000260285, ENSG00000260308, ENSG00000260382, ENSG00000260403,
ENSG00000260411, ENSG00000260475, ENSG00000260493, ENSG00000260519, ENSG00000260549, ENSG00000260565, ENSG00000260584, ENSG00000260657, ENSG00000260714, ENSG00000260778, ENSG00000260892, ENSG00000260900, ENSG00000260944, ENSG00000261017, ENSG00000261067, ENSG00000261071, ENSG00000261130, ENSG00000261197, ENSG00000261202, ENSG00000261220, ENSG00000261226, ENSG00000261242, ENSG00000261263, ENSG00000261423, ENSG00000261437,
ENSG00000261461, ENSG00000261485, ENSG00000261553, ENSG00000261614, ENSG00000261727, ENSG00000262583, ENSG00000262670, ENSG00000262879, ENSG00000263063, ENSG00000263146, ENSG00000263366, ENSG00000263503, ENSG00000263551, ENSG00000263620, ENSG00000263627, ENSG00000263729, ENSG00000263809, ENSG00000263958, ENSG00000264145, ENSG00000264148, ENSG00000264443, ENSG00000264527, ENSG00000264538, ENSG00000264589, ENSG00000264668,
ENSG00000264714, ENSG00000264860, ENSG00000264920, ENSG00000265008, ENSG00000265015, ENSG00000265028, ENSG00000265136, ENSG00000265574, ENSG00000265690, ENSG00000265888, ENSG00000265897, ENSG00000265982, ENSG00000266036, ENSG00000266149, ENSG00000266302, ENSG00000266441, ENSG00000266865, ENSG00000266885, ENSG00000266929, ENSG00000266933, ENSG00000266950, ENSG00000267001, ENSG00000267059, ENSG00000267110, ENSG00000267125,
ENSG00000267147, ENSG00000267153, ENSG00000267157, ENSG00000267227, ENSG00000267239, ENSG00000267280, ENSG00000267282, ENSG00000267312, ENSG00000267314, ENSG00000267322, ENSG00000267352, ENSG00000267383, ENSG00000267395, ENSG00000267475, ENSG00000267533, ENSG00000267559, ENSG00000267570, ENSG00000267598, ENSG00000267640, ENSG00000267642, ENSG00000267648, ENSG00000267676, ENSG00000267737, ENSG00000267750, ENSG00000267751,
ENSG00000267778, ENSG00000267799, ENSG00000267852, ENSG00000267858, ENSG00000268049, ENSG00000268140, ENSG00000268148, ENSG00000268361, ENSG00000268364, ENSG00000268643, ENSG00000268660, ENSG00000268723, ENSG00000268751, ENSG00000268790, ENSG00000268797, ENSG00000269038, ENSG00000269388, ENSG00000269458, ENSG00000269469, ENSG00000269471, ENSG00000269547, ENSG00000269800, ENSG00000270149, ENSG00000270257, ENSG00000270299,
ENSG00000270344, ENSG00000270405, ENSG00000270412, ENSG00000270419, ENSG00000270598, ENSG00000270607, ENSG00000270610, ENSG00000270673, ENSG00000270705, ENSG00000270754, ENSG00000270799, ENSG00000270889, ENSG00000270929, ENSG00000270993, ENSG00000271022, ENSG00000271099, ENSG00000271119, ENSG00000271173, ENSG00000271180, ENSG00000271192, ENSG00000271335, ENSG00000271466, ENSG00000271707, ENSG00000271711, ENSG00000271714,
ENSG00000271938, ENSG00000271949, ENSG00000272057, ENSG00000272078, ENSG00000272081, ENSG00000272135, ENSG00000272139, ENSG00000272154, ENSG00000272172, ENSG00000272205, ENSG00000272277, ENSG00000272297, ENSG00000272410, ENSG00000272459, ENSG00000272502, ENSG00000272619, ENSG00000272657, ENSG00000272692, ENSG00000272741, ENSG00000272752, ENSG00000272801, ENSG00000272853, ENSG00000272916, ENSG00000272967, ENSG00000272969,
ENSG00000273004, ENSG00000273025, ENSG00000273106, ENSG00000273154, ENSG00000273179, ENSG00000273249, ENSG00000273341, ENSG00000273345, ENSG00000273433, ENSG00000273472, ENSG00000273571, ENSG00000273596, ENSG00000273674, ENSG00000273734, ENSG00000273796, ENSG00000273800, ENSG00000273908, ENSG00000273961, ENSG00000274245, ENSG00000274310, ENSG00000274547, ENSG00000274605, ENSG00000274798, ENSG00000274922, ENSG00000275468,
ENSG00000275589, ENSG00000275613, ENSG00000275630, ENSG00000275645, ENSG00000275833, ENSG00000276087, ENSG00000276116, ENSG00000276141, ENSG00000276210, ENSG00000276386, ENSG00000276530, ENSG00000276538, ENSG00000276609, ENSG00000276722, ENSG00000276771, ENSG00000276805, ENSG00000276859, ENSG00000277013, ENSG00000277112, ENSG00000277119, ENSG00000277553, ENSG00000277602, ENSG00000277867, ENSG00000277878, ENSG00000278013,
ENSG00000278144, ENSG00000278200, ENSG00000278404, ENSG00000278531, ENSG00000278822, ENSG00000278901, ENSG00000278922, ENSG00000278934, ENSG00000278952, ENSG00000278966, ENSG00000278982, ENSG00000279075, ENSG00000279136, ENSG00000279140, ENSG00000279161, ENSG00000279172, ENSG00000279174, ENSG00000279212, ENSG00000279227, ENSG00000279259, ENSG00000279306, ENSG00000279329, ENSG00000279363, ENSG00000279369, ENSG00000279393,
ENSG00000279441, ENSG00000279446, ENSG00000279495, ENSG00000279504, ENSG00000279539, ENSG00000279605, ENSG00000279611, ENSG00000279613, ENSG00000279617, ENSG00000279673, ENSG00000279692, ENSG00000279781, ENSG00000279785, ENSG00000279799, ENSG00000279809, ENSG00000279877, ENSG00000279901, ENSG00000279905, ENSG00000279986, ENSG00000280087, ENSG00000280161, ENSG00000280168, ENSG00000280186, ENSG00000280233, ENSG00000280242,
ENSG00000280244, ENSG00000280303, ENSG00000280367, ENSG00000280414, ENSG00000280417, ENSG00000280426, ENSG00000280530, ENSG00000280717, ENSG00000280734, ENSG00000280852, ENSG00000281010, ENSG00000281273, ENSG00000281548, ENSG00000281880, ENSG00000281937, ENSG00000282033, ENSG00000282413, ENSG00000282728, ENSG00000282827, ENSG00000282840, ENSG00000282870, ENSG00000282968, ENSG00000282995, ENSG00000282996, ENSG00000283010,
ENSG00000283023, ENSG00000283065, ENSG00000283123, ENSG00000283143, ENSG00000283196, ENSG00000283208, ENSG00000283269, ENSG00000283321, ENSG00000283403, ENSG00000283529, ENSG00000283577, ENSG00000283580, ENTPD2, ENTPD3, ENTPD5, ENTPD6, ENTPD8, ENTR1, EOGT, EP300, EP400, EP400P1, EPAS1, EPB41L2, EPB41L3,
EPB41L4A, EPB41L4A-DT, EPB41L4B, EPC1, EPC2, EPCAM, EPDR1, EPHA1, EPHA10, EPHA2, EPHA5, EPHA5-AS1, EPHA6, EPHA8, EPHB1, EPHB3, EPHB6, EPHX1, EPHX2, EPHX3, EPIST, EPM2A, EPM2A-DT, EPO, EPOR,
EPPK1, EPS8, EPS8L1, EPS8L2, EPSTI1, ERAS, ERBB2, ERBIN, ERC1, ERC2, ERCC3, ERF, ERFE, ERI3, ERICH1, ERICH3, ERMARD, ERMP1, ERN2, ERO1B, ESPN, ESPNL, ESR1, ESR2, ESRP1,
ESRP2, ESRRA, ESRRG, ETHE1, ETV2, ETV3, ETV5, ETV6, ETV7, EVC2, EVI5L, EVX1, EVX1-AS, EWSR1, EXD3, EXOC3, EXOC3L4, EXOC5P1, EXOSC4, EXT2, EXTL3, EYA4, EZR, F2R, F2RL1,
F7, FAABTP, FAAH, FAAP100, FAAP20, FABP5, FADS1, FADS2, FADS3, FAF1, FAHD1, FAIM, FAIM2, FALEC, FAM107A, FAM110A, FAM110C, FAM114A1, FAM117A, FAM117B, FAM120A, FAM120AOS, FAM120C, FAM131A, FAM131B,
FAM131B-AS2, FAM131C, FAM133A, FAM135B, FAM13A, FAM13C, FAM149B1, FAM153CP, FAM167A, FAM169A, FAM169BP, FAM171B, FAM174B, FAM178B, FAM181A, FAM181A-AS1, FAM193B, FAM199X, FAM20A, FAM20C, FAM217A, FAM217B, FAM219B, FAM220A, FAM221A,
FAM221B, FAM222A, FAM225A, FAM225B, FAM228A, FAM228B, FAM229A, FAM230C, FAM234A, FAM237B, FAM241B, FAM24B, FAM3A, FAM3B, FAM43A, FAM47E, FAM47E-STBD1, FAM50A, FAM53A, FAM76AP1, FAM76B, FAM78A, FAM78B, FAM81A, FAM86C1P,
FAM86C2P, FAM86EP, FAM86GP, FAM86JP, FAM86KP, FAM89A, FAM91A1, FAM9C, FANCA, FANCD2OS, FANK1, FAR2, FARP1, FAS, FASN, FASTK, FAT4, FBH1, FBLN1, FBLN2, FBLN5, FBLN7, FBN1, FBN1-DT, FBN2,
FBN3, FBRSL1, FBXL13, FBXL14, FBXL16, FBXL18, FBXL19, FBXL19-AS1, FBXL2, FBXL20, FBXL6, FBXL7, FBXL8, FBXO10, FBXO11, FBXO15, FBXO17, FBXO2, FBXO21, FBXO25, FBXO27, FBXO31, FBXO32, FBXO33, FBXO34,
FBXO34-AS1, FBXO36, FBXO4, FBXO41, FBXO43, FBXO44, FBXO45, FBXO9, FBXW11, FBXW4, FBXW4P1, FBXW7, FCGRT, FCHO1, FCHSD2, FCSK, FDFT1, FECH, FENDRR, FES, FEZF1, FEZF1-AS1, FEZF2, FFAR1, FFAR4,
FGD1, FGD5-AS1, FGD5P1, FGD6, FGF11, FGF12, FGF12-AS2, FGF13, FGF13-AS1, FGF14, FGF14-AS2, FGF14-IT1, FGF19, FGF2, FGF22, FGF3, FGF8, FGF9, FGFR2, FGFR3, FGFR4, FGFRL1, FGR, FH, FHDC1,
FHIP2B, FHL1, FHL2, FHOD1, FIBCD1, FIGN, FILIP1L, FIP1L1, FIZ1, FKBP11, FKBP1A, FKBP1B, FKBP1C, FKBP4, FKBP8, FKRP, FLG-AS1, FLI1, FLII, FLJ13224, FLJ16779, FLJ38576, FLNA, FLOT2, FLT1,
FLT4, FLYWCH1, FLYWCH2, FMNL1, FMNL1-AS1, FMNL3, FN1, FN3K, FNDC10, FNDC11, FNDC3A, FNDC3B, FNDC4, FNDC5, FNIP2, FOLH1, FOSB, FOXA1, FOXA3, FOXB2, FOXC1, FOXC2, FOXD1, FOXD3, FOXD3-AS1,
FOXE3, FOXF1, FOXF2, FOXI1, FOXI2, FOXI3, FOXJ1, FOXJ2, FOXJ3, FOXK1, FOXK2, FOXL2NB, FOXN3, FOXN3-AS1, FOXN3P1, FOXN4, FOXO1, FOXO1B, FOXO3B, FOXP1, FOXP2, FOXP4, FOXP4-AS1, FOXRED2, FPGS,
FREM2, FRG1BP, FRG1CP, FRG1FP, FRG1HP, FRG1JP, FRMD4B, FRMD5, FRMD6-AS1, FRMD8, FRMPD1, FRS3, FSCN1, FSCN2, FSD1, FSIP2, FST, FSTL1, FTCD, FTCD-AS1, FTH1P10, FTH1P6, FTHL17, FTHL18P, FTMT,
FUCA1, FURIN, FUZ, FXN, FXYD6, FXYD6-FXYD2, FXYD7, FYN, FYTTD1, FZD10-AS1, FZD4, FZD4-DT, FZD7, FZD8, FZR1, G0S2, G3BP1, GAB1, GAB2, GABARAP, GABARAPL2, GABBR2, GABRA5, GABRB3, GABRD,
GABRG3, GABRQ, GAD1, GAD2, GADD45A, GADD45G, GADD45GIP1, GAK, GAL3ST3, GALC, GALE, GALK1, GALNS, GALNT10, GALNT12, GALNT17, GALNT18, GALNT3, GALNT4, GALNT6, GALNT9, GALR2, GALT, GAMT, GAPDH,
GAPVD1, GAREM2, GAS2, GAS7, GASK1A, GATA2, GATA3, GATA4, GATA5, GATA6, GATAD2A, GATAD2B, GATM, GBA2, GBGT1, GBX1, GBX2, GCA, GCATP1, GCFC2, GCGR, GCHFR, GCN1, GCNA, GCNT1,
GCNT2, GCOM1, GCSAML, GCSHP5, GDA, GDAP1, GDAP1L1, GDF1, GDF11, GDF6, GDI1, GDNF, GDPD5, GDPGP1, GEMIN6, GEMIN7, GEN1, GET4, GFAP, GFER, GFOD1, GFOD3P, GFPT1, GFPT2, GFRA1,
GFRA2, GFRA3, GFY, GGA1, GGACT, GGH, GGN, GGPS1, GGT7, GGTA1, GHR, GHSR, GID4, GIPC1, GIPR, GIT1, GJA4, GJB3, GJB6, GJC1, GJD2, GJD2-DT, GJD4-AS1, GKAP1, GLB1,
GLCCI1, GLDN, GLI1, GLI2, GLI3, GLIS1, GLIS2, GLIS3, GLP1R, GLRB, GLRX2, GLRX5, GLS2, GLT1D1, GLT8D2, GLTP, GLUD1, GLUD2, GLUL, GMCL2, GMDS, GMFG, GMIP, GML, GMNC,
GMPPB, GNA11, GNA12, GNA13, GNA15, GNAI1, GNAI2, GNAL, GNAO1, GNAO1-DT, GNAQ, GNAS, GNAS-AS1, GNAT1, GNAZ, GNB1, GNB1-DT, GNB2, GNB3, GNB4, GNE, GNG4, GNL3, GNMT, GNPTAB,
GOLGA7B, GOLGA7B-DT, GOLGA8B, GOLIM4, GOLM2, GORASP1, GPAA1, GPAT3, GPC1, GPC1-AS1, GPC3, GPD2, GPER1, GPHN, GPI, GPLD1, GPM6B, GPN2, GPN3, GPR108, GPR12, GPR135, GPR137, GPR137C, GPR139,
GPR143, GPR153, GPR156, GPR157, GPR160, GPR161, GPR176, GPR176-DT, GPR26, GPR27, GPR3, GPR37, GPR4, GPR6, GPR68, GPR75, GPR75-ASB3, GPR83, GPR85, GPRASP1, GPRIN2, GPS1, GPS2, GPS2P2, GPSM1,
GPSM2, GPT2, GPX4, GPX7, GRAMD1B, GRAMD1C, GRAMD2A, GRAMD4, GRB10, GRB14, GREB1, GREM1-AS1, GREM2, GRHL2-DT, GRHL3, GRIA4, GRID1, GRID2, GRID2IP, GRIFIN, GRIK3, GRIK4, GRIK5, GRIN1, GRIN2A,
GRIN2B, GRIN2C, GRIN3B, GRINA, GRK3, GRK3-AS1, GRK4, GRK6, GRM2, GRM5, GRM5P1, GRM6, GRM7, GRM8, GRP, GRPEL1, GRSF1, GS1-24F4.2, GSAP, GSC2, GSDMD, GSDME, GSE1, GSG1L, GSK3A,
GSK3B, GSK3B-DT, GSKIP, GSN, GSR, GSTZ1, GSX2, GTF2A1, GTF2A1-AS1, GTF2E2, GTF2H5, GTF3A, GTF3C4, GTPBP2, GTPBP3, GTPBP6, GTSE1-DT, GUCD1, GUCY1B1, GUSB, GUSBP2, GUSBP5, GVQW3, GXYLT1, GXYLT1P5,
GXYLT1P6, GXYLT1P7, GXYLT2, GYG1, GYG2, GZF1, H1-0, H1-8, H1-9P, H2AZ2, H2AZ2-DT, H3-4, H3Y1, HAAO, HACD4, HACE1, HADH, HAGHL, HAGLR, HAND2, HAND2-AS1, HAPLN1, HAPLN2, HAPLN4, HAPSTR1,
HAR1B, HARBI1, HAS1, HAS2-AS1, HAS3, HAUS3, HBEGF, HBM, HCFC2, HCN1, HCN2, HCN3, HCRTR1, HDAC1, HDAC11, HDAC11-AS1, HDAC3, HDAC4, HDAC4-AS1, HDAC5, HDAC7, HDAC9, HDDC3, HDGFL2, HDGFL3,
HDHD3, HDHD5, HDHD5-AS1, HDLBP, HEATR5A, HEATR5A-DT, HEBP1, HEBP2, HECA, HECW1, HEG1, HELT, HELZ, HELZ2, HERC3, HERC6, HERPUD2, HERPUD2-AS1, HES6, HEXB, HEXD, HEY1, HFM1, HGH1, HGSNAT,
HHAT, HHEX, HHIP, HHIP-AS1, HIBADH, HIBCH, HIC1, HIF1A-AS3, HIF3A, HIPK2, HIRA, HIVEP1, HLCS, HLF, HM13, HM13-AS1, HMCN1, HMCN2, HMG20A, HMG20B, HMGA1, HMGB1, HMGB2, HMGB3, HMGCLL1,
HMGN1, HMGN1P32, HMGN2, HMSD, HMX3, HNF4G, HNRNPA0, HNRNPA2B1, HNRNPAB, HNRNPDL, HNRNPF, HNRNPK, HNRNPL, HNRNPM, HNRNPUL1, HOMER1, HOOK1, HOOK2, HOOK3, HORMAD2, HORMAD2-AS1, HOTAIRM1, HOXA-AS3, HOXA1, HOXA11-AS,
HOXA3, HOXA4, HOXA5, HOXA6, HOXA7, HOXA9, HOXB-AS1, HOXB-AS3, HOXB2, HOXB5, HOXB6, HOXB7, HOXC-AS1, HOXC13-AS, HOXD1, HOXD10, HOXD11, HOXD13, HOXD3, HOXD8, HOXD9, HP1BP3, HPCA, HPN, HPS1,
HPS4, HRAS, HRH3, HRK, HS3ST1, HS3ST2, HS3ST3A1, HS3ST4, HS3ST6, HS6ST3, HSBP1, HSBP1L1, HSD11B1-AS1, HSD11B1L, HSD11B2, HSD17B1, HSD52, HSDL1, HSF4, HSF5, HSP90AA1, HSPA12A, HSPA12B, HSPA7, HSPB1,
HSPB6, HSPB9, HSPD1, HSPE1, HSPE1-MOB4, HSPE1P22, HSPG2, HTATIP2, HTR1B, HTR4, HTR5BP, HTR6, HTR7, HTR7P1, HTRA1, HTT, HTT-AS, HVCN1, HYI, HYI-AS1, IAH1, IBA57, IBA57-DT, ICA1, ICA1L,
ICE1, ICMT, ICMT-DT, ID2-AS1, ID4, IDH3A, IDUA, IER5L, IFIH1, IFIT5, IFNL4P1, IFNLR1, IFRD2, IFT140, IFT25, IFT38, IFT80, IFT81, IGDCC4, IGF1R, IGF2, IGF2-AS, IGF2BP1, IGF2BP2, IGF2BP3,
IGFBP2, IGFBP5, IGFBP6, IGFBPL1, IGHV2OR16-5, IGSF22, IGSF9, IGSF9B, IHH, IHO1, IKBKB, IKBKB-DT, IKZF1, IKZF2, IKZF4, IL10RA, IL10RB, IL12A, IL12A-AS1, IL12B, IL12RB2, IL13, IL15RA, IL16, IL17B,
IL17D, IL17RB, IL17RC, IL18R1, IL20RA, IL27RA, IL4R, IL5RA, IL6R, IL6ST, IL6ST-DT, ILDR1, ILDR2, IMMP2L, IMPA2, IMPDH1, INAVA, INCA1, INF2, ING2, ING2-DT, ING5, INGX, INHBA, INKA1,
INKA2, INPP1, INPP5A, INPP5F, INPPL1, INSC, INSL3, INSL6, INSM1, INSM2, INSR, INSRR, INSYN1, INSYN2A, INTS1, INTS10, INTS11, INTS5, INTS6, INTS6-AS1, INTS6P1, IP6K1, IPMK, IPO7, IPO9,
IPO9-AS1, IQCK, IQGAP1, IQGAP2, IQSEC1, IQSEC3P2, IQSEC3P3, IRAK3, IRF2BPL, IRF5, IRF6, IRF7, IRF8, IRGM, IRGQ, IRS1, IRS2, IRS4, IRX1, IRX3, IRX4, IRX4-DT, IRX6, ISCA1, ISCU,
ISL1, ISL1-DT, ISLR2, ISM1, ISM2, ISOC1, IST1, ISYNA1, ITFG1, ITFG2-AS1, ITGA11, ITGA2, ITGA2B, ITGA3, ITGA4, ITGA7, ITGA9, ITGA9-AS1, ITGAE, ITGB1, ITGB1-DT, ITGB1BP1, ITGB2, ITGB3BP, ITGB4,
ITGB7, ITGB8, ITGB8-AS1, ITPKA, ITPR2, ITPR3, ITPRID1, ITPRIP, ITPRIPL1, ITPRIPL2, ITSN2, IZUMO4, JADE2, JAG1, JAK2, JAKMIP1, JAKMIP1-DT, JAM3, JDP2, JMJD1C, JMJD1C-AS1, JMJD4, JMJD6, JMJD8, JOSD2,
JPH3, JPT1, JPT2, JRK, JSRP1, JTB, JTB-DT, JUND, JUP, KALRN, KANK2, KANK3, KANSL1, KANSL1-AS1, KANSL3, KARS1, KARS1P2, KASH5, KAT14, KAT2A, KAT6A, KAT6B, KAT8, KAZALD1, KAZALD1-DT,
KAZN, KBTBD11-AS1, KBTBD11-OT1, KBTBD12, KBTBD8, KCMF1, KCNA1, KCNA2, KCNA4, KCNA6-AS1, KCNAB3, KCNB1, KCNB2, KCNC1, KCNC2, KCNC3, KCNC4, KCND2, KCND3, KCNE3, KCNE5, KCNF1, KCNG1, KCNG2, KCNH1,
KCNH2, KCNH3, KCNH4, KCNH5, KCNH6, KCNH8, KCNIP1, KCNIP2, KCNIP3, KCNIP4, KCNJ10, KCNJ11, KCNJ3, KCNJ4, KCNJ5, KCNK10, KCNK12, KCNK13, KCNK15, KCNK2, KCNK3, KCNK4, KCNK4-CATSPERZ, KCNK6, KCNK9,
KCNMA1, KCNN1, KCNN2, KCNQ1, KCNQ1-AS1, KCNQ1DN, KCNQ2, KCNQ3, KCNQ4, KCNS1, KCNS2, KCNS3, KCNT1, KCP, KCTD1, KCTD12, KCTD13, KCTD14, KCTD15, KCTD17, KCTD19, KCTD2, KCTD5, KCTD7, KCTD9,
KDELR2, KDF1, KDM2A, KDM2B, KDM3A, KDM4B, KDM4C, KDM5B, KDM6A, KDR, KDSR, KDSR-DT, KEAP1, KF456478.1, KHDRBS1, KHDRBS2, KHDRBS3, KHSRP, KIAA0040, KIAA0319, KIAA1191P2, KIAA1217, KIAA1328, KIAA1549, KIAA1671,
KIAA1755, KIF12, KIF13A, KIF17, KIF19, KIF1A, KIF1B, KIF1C, KIF21A, KIF21B, KIF23-AS1, KIF26A, KIF26B, KIF27, KIF2A, KIF3A, KIF3B, KIF3C, KIF4B, KIF5A, KIF5C, KIF6, KIFC2, KIFC3, KIRREL2,
KIRREL3, KIRREL3-AS3, KIT, KL, KLC1, KLC2, KLC3, KLF10, KLF11, KLF13, KLF15, KLF16, KLF2P4, KLF3, KLF5, KLF6, KLF7, KLHDC10, KLHDC2, KLHDC7B, KLHDC9, KLHL11, KLHL17, KLHL25, KLHL26,
KLHL29, KLHL32, KLHL34, KLHL35, KLHL36, KLHL42, KLHL8, KLLN, KLRD1, KMT2A, KMT2B, KMT2E, KMT5A, KMT5AP2, KMT5B, KMT5C, KNDC1, KNOP1, KNTC1, KPNB1, KRABD3, KRAS, KREMEN1, KREMEN2, KRIT1,
KRT10, KRT10-AS1, KRT18, KRT19, KRT7, KRT72, KRT73-AS1, KRT86, KRT87P, KRTCAP3, KSR1, KTN1, KTN1-AS1, KXD1, KY, KYAT1, L1CAM, L3MBTL1, L3MBTL3, LACTB, LAD1, LAMA5, LAMB1, LAMP3, LAMP5-AS1,
LAMTOR2, LANCL2, LAPTM4B, LARGE1, LARGE2, LARP1, LARP4B, LASP1, LAT, LAYN, LBH, LBHD2, LBX1, LBX1-AS1, LBX2, LCIIAR, LCK, LCORL, LDHAL6A, LDLRAD4, LEF1, LEF1-AS1, LEFTY1, LENG8, LENG8-AS1,
LEP, LEPR, LEPROTL1, LETM1, LETM2, LETR1, LFNG, LGALSL, LGI2, LGI3, LGI4, LGR4, LGR5, LGR6, LHFPL3, LHFPL4, LHPP, LHX1, LHX1-DT, LHX2, LHX3, LHX6, LIAT1, LIFR-AS1, LIG1,
LIG3, LIMA1, LIMCH1, LIMD1, LIMD2, LIMK1, LIMK2, LIMS2, LIN28B, LIN28B-AS1, LIN9, LINC00174, LINC00221, LINC00237, LINC00240, LINC00327, LINC00334, LINC00336, LINC00351, LINC00454, LINC00466, LINC00472, LINC00484, LINC00554, LINC00567,
LINC00620, LINC00629, LINC00664, LINC00667, LINC00682, LINC00847, LINC00863, LINC00879, LINC00954, LINC01016, LINC01089, LINC01116, LINC01143, LINC01159, LINC01168, LINC01194, LINC01201, LINC01231, LINC01252, LINC01257, LINC01260, LINC01266, LINC01285, LINC01336, LINC01342,
LINC01347, LINC01356, LINC01381, LINC01395, LINC01419, LINC01460, LINC01467, LINC01503, LINC01511, LINC01547, LINC01551, LINC01554, LINC01558, LINC01582, LINC01586, LINC01607, LINC01639, LINC01647, LINC01664, LINC01679, LINC01686, LINC01692, LINC01703, LINC01750, LINC01770,
LINC01779, LINC01783, LINC01815, LINC01818, LINC01833, LINC01852, LINC01902, LINC01946, LINC01947, LINC01956, LINC01979, LINC02055, LINC02074, LINC02125, LINC02166, LINC02175, LINC02179, LINC02204, LINC02210, LINC02226, LINC02256, LINC02307, LINC02352, LINC02356, LINC02377,
LINC02482, LINC02504, LINC02506, LINC02609, LINC02610, LINC02614, LINC02674, LINC02709, LINC02731, LINC02774, LINC02798, LINC02846, LINC02875, LINC02882, LINC02897, LINC02899, LINC02936, LINC03008, LINC03009, LINC03052, LINC03053, LINC03126, LINC03143, LINC03234, LINC03235,
LINGO1, LIPA, LITAF, LITATS1, LLGL1, LLGL2, LMBR1, LMF1, LMF2, LMNA, LMNB1, LMNB1-DT, LMNB2, LMNTD2, LMO2, LMO4, LMO7, LMO7-AS1, LMTK1, LMX1A, LMX1B, LMX1B-DT, LNC-LBCS, LNP1, LOC100128093,
LOC100129422, LOC100287243, LOC100287290, LOC100287808, LOC100288123, LOC100422497, LOC100506235, LOC100507384, LOC100533852, LOC100652758, LOC100996437, LOC101927609, LOC101927793, LOC101927993, LOC101928053, LOC101928295, LOC101928782, LOC101928796, LOC101928965, LOC101929073, LOC101930028, LOC102723566, LOC102724087, LOC102724135, LOC102724178,
LOC105369167, LOC105370645, LOC105370670, LOC105370947, LOC105371062, LOC105371083, LOC105371430, LOC105371559, LOC105372558, LOC105372705, LOC105372969, LOC105373346, LOC105374328, LOC105374655, LOC105374971, LOC105375303, LOC105375614, LOC105376060, LOC105378933, LOC107984851, LOC107984918, LOC107984948, LOC107987282, LOC110467521, LOC112268270,
LOC122526780, LOC124900188, LOC124900275, LOC124900372, LOC124900457, LOC124903398, LOC124903629, LOC124903670, LOC124903750, LOC124903931, LOC124904048, LOC124904411, LOC124904522, LOC124904544, LOC124904642, LOC124904806, LOC124904890, LOC124905068, LOC124905069, LOC124905176, LOC124905258, LOC124907725, LOC124907880, LOC124907890, LOC283683,
LOC375196, LOC388248, LOC388282, LOC389199, LOC400026, LOC400347, LOC400622, LOC729654, LOC780529, LONRF1, LONRF2P1, LONRF3, LOX, LOXL1-AS1, LOXL3, LOXL4, LPAR3, LPCAT1, LPGAT1, LPGAT1-AS1, LPIN1, LRAT, LRATD1, LRATD2, LRCH4,
LRFN2, LRFN3, LRFN5, LRP3, LRP4-AS1, LRP5, LRP8, LRPAP1, LRRC1, LRRC10B, LRRC14, LRRC2, LRRC20, LRRC24, LRRC25, LRRC27, LRRC3-DT, LRRC32, LRRC34, LRRC36, LRRC37A17P, LRRC37A3, LRRC37A6P, LRRC37B, LRRC3B,
LRRC4, LRRC42, LRRC43, LRRC45, LRRC4B, LRRC7, LRRC71, LRRC74B, LRRC75A, LRRC78P, LRRC8A, LRRC8B, LRRC8C, LRRC8C-DT, LRRC8D, LRRC9, LRRD1, LRRFIP1, LRRK1, LRRK2, LRRN1, LRRN2, LRWD1, LSM3, LSM4,
LSM6, LSM7, LSP1P4, LSR, LSS, LTB4R, LTBP3, LTBP4, LTBR, LTF, LUC7L, LUC7L3, LUZP1, LUZP2, LY6D, LY6E, LY75, LY75-CD302, LYL1, LYNX1, LYPD1, LYPD6B, LYPLA1, LYPLAL1, LYPLAL1-DT,
LYRM9, LYSET, LYST, LZTR1, LZTS2, LZTS3, M1AP, MACF1, MACIR, MACO1, MACROD1, MACROH2A1, MACROH2A2, MAD1L1, MAD2L1BP, MAD2L2, MADCAM1, MADD, MAF, MAF1, MAFG-AS1, MAFK, MAFTRR, MAG, MAGI1,
MAGI2, MAGI2-AS3, MAGI3, MAGIX, MAJIN, MAL, MAL2, MAMLD1, MAMSTR, MAN1A1, MAN1A2, MAN1B1, MAN1B1-DT, MAN1C1, MAN2A1, MAN2A2, MAN2B1, MANEA, MANEA-DT, MANF, MAOB, MAP1LC3A, MAP1LC3B, MAP1S, MAP2,
MAP2K2, MAP2K3, MAP2K5, MAP2K5-DT, MAP3K11, MAP3K20-AS1, MAP3K3, MAP3K4, MAP3K8, MAP4K2, MAP4K5, MAP6, MAP6D1, MAP7D1, MAP9, MAPK10, MAPK12, MAPK13, MAPK14, MAPK15, MAPK6, MAPK6-DT, MAPK8, MAPK8IP1, MAPK8IP1P1,
MAPK8IP3, MAPK9, MAPK9-DT, MAPKAP1, MAPKAPK2, MAPKAPK3, MAPRE2, MAPRE3, MAPT-IT1, MARCHF1, MARCHF10, MARCHF10-DT, MARCHF11, MARCHF2, MARCHF3, MARCHF7, MARCHF8, MARK2, MARK4, MARS1, MARS2, MARVELD1, MARVELD3, MAST1, MAST3,
MAST4, MATCAP1, MATCAP2, MATK, MAZ, MBD2, MBD3, MBD3L1, MBNL3, MBOAT7, MBTD1, MC5R, MCAM, MCAT, MCF2, MCF2L, MCF2L2, MCFD2, MCHR2-AS1, MCL1, MCM3AP, MCM3AP-AS1, MCM4, MCM7, MCM8-AS1,
MCOLN1, MCOLN2, MCOLN3, MCPH1, MCPH1-DT, MCRIP1, MCRIP2, MCTP2, MCU, MCUB, MDFI, MDFIC, MDGA1, MDGA2, MDH2, MDK, ME1, ME2, ME3, MEAF6, MECP2, MED12L, MED13L, MED14, MED15,
MED16, MED22, MED25, MED8, MEDAG, MEF2A, MEF2C, MEF2C-AS1, MEF2C-AS2, MEF2D, MEGF10, MEGF6, MEGF9, MEIOB, MEIOC, MEIS1, MEIS2, MEIS3, MEIS3P2, MELK, MELTF, MELTF-AS1, MERTK, MESP1, MEST,
MESTIT1, MET, METAP1D, Metazoa_SRP, METRN, METRNL, METTL21A, METTL23, METTL24, METTL26, MEX3A, MEX3B, MEX3C, MEX3D, MFAP2, MFGE8, MFSD1, MFSD6L, MGAT1, MGAT3, MGAT4B, MGLL, MGME1, MGMT, MGST1,
MGST3, MHENCR, MIAT, MIB1, MIB2, MICAL3, MICALL1, MICALL2, MICOS13, MICU2, MICU3, MIDEAS-AS1, MIEF2, MIF, MIF4GD, MIF4GD-DT, MILIP, MIMS1, MIMT1, MINAR1, MINK1, MINPP1, MIPOL1, MIR1-1, MIR1-1HG,
MIR100HG, MIR1180, MIR1237, MIR124-1HG, MIR124-2HG, MIR1244-2, MIR1244-4, MIR1258, MIR130AHG, MIR137HG, MIR1470, MIR149, MIR152, MIR1538, MIR1915, MIR196A1, MIR202HG, MIR203A, MIR203B, MIR210, MIR210HG, MIR219A2HG, MIR219B, MIR22HG, MIR3150BHG,
MIR3153, MIR3181, MIR3183, MIR3186, MIR3188, MIR3195, MIR339, MIR34AHG, MIR3613, MIR3663, MIR3665, MIR378A, MIR378D2HG, MIR4281, MIR429, MIR4322, MIR4434, MIR4449, MIR4453HG, MIR4479, MIR4487, MIR4488, MIR4492, MIR449C, MIR4500HG,
MIR4515, MIR4520-2, MIR4522, MIR4632, MIR4634, MIR4656, MIR4674, MIR4688, MIR4733, MIR4733HG, MIR4767, MIR4787, MIR5188, MIR5189, MIR5691, MIR5696, MIR5708, MIR572, MIR574, MIR5787, MIR596, MIR615, MIR662, MIR663B, MIR6726,
MIR6745, MIR6753, MIR6765, MIR6777, MIR6893, MIR7155, MIR760, MIR9-1, MIR9-1HG, MIR9-3HG, MIRLET7I, MISO1, MISP3, MIXL1, MKI67, MKNK1, MKNK2, MKRN1, MKX, MLEC, MLLT1, MLLT3, MLPH, MLST8, MLXIP,
MLXIPL, MLYCD, MMAB, MMD, MME, MMP11, MMP14, MMP16, MMP17, MMP2, MMP24, MMP24OS, MMP25, MMP28, MMS19, MN1, MNS1, MNX1, MNX1-AS2, MOAP1, MOB1A, MOB3A, MOB3C, MOCOS, MOCS1,
MOGAT1, MOGAT3, MORC2, MORF4L1, MORN1, MORN3, MOSMO, MOV10L1, MPC1L, MPC2, MPDZ, MPND, MPO, MPPE1, MPPED1, MPPED2, MPRIP, MPST, MPV17L, MPV17L2, MPZL1, MRAP2, MRAS, MRC2, MRFAP1L2,
MRGBP, MRGPRF, MRGPRG-AS1, MRLN, MRM2, MRNIP, MROH3P, MROH5, MROH6, MRPL11, MRPL14, MRPL20, MRPL20-AS1, MRPL34, MRPL40, MRPL51, MRPS2, MRPS24, MRPS6, MRPS7, MS4A12, MSANTD3, MSH6, MSI1, MSI2
